GMP
Homo sapiens, xCell

Signature 1 from BLUEPRINT (71):
TOP2B, KCNJ14, HNRNPM, ARPP21, UBA3, PARK7, TTF2, CRYGD, NOL7, SERPINB10, PSMA4, HDC, GABPA, PRG2, MS4A3, RYR3, TEC, MPO, RNASE3, HPGDS, PRKG2, TRH, GAR1, DNTT, ATP5PF,
NCOA4, CTSG, H2AZ1, VPREB1, MRPL3, SRP9, ITGA9, CD5L, VPS54, TTC27, STXBP3, LPAR4, CRHBP, CBX3, RAG2, UBA2, GNL2, SMC5, RPL5, STIL, CDH9, HMGB2, UMPS, SELP, HNRNPA1,
UFC1, KIF17, GTPBP4, TASL, CPA3, XPO1, RNASE2, MRPL20, DEK, SMNDC1, UBB, LDHB, MTIF2, CLEC1B, PNN, WDR12, ARHGAP6, FLT3, SSB, MAP7D3, NPM1

Signature 2 from BLUEPRINT (96):
- ANP32A (acidic nuclear phosphoprotein 32 family member A)
- APLNR (apelin receptor)
- ARHGAP6 (Rho GTPase activating protein 6)
- ARPP21 (cAMP regulated phosphoprotein 21)
- ATP5PF (ATP synthase peripheral stalk subunit F6)
- CBX3 (chromobox 3)
- CD5L (CD5 molecule like)
- CDH9 (cadherin 9)
- CLDN17 (claudin 17)
- CLEC1B (C-type lectin domain family 1 member B)
- COMMD8 (COMM domain containing 8)
- COX7A2L (cytochrome c oxidase subunit 7A2 like)
- CPA3 (carboxypeptidase A3)
- CRHBP (corticotropin releasing hormone binding protein)
- CRYGD (crystallin gamma D)
- CTSG (cathepsin G)
- DDX21 (DExD-box helicase 21)
- DEK (DEK proto-oncogene)
- DHX9 (DExH-box helicase 9)
- DNTT (DNA nucleotidylexotransferase)
- EIF4E (eukaryotic translation initiation factor 4E)
- ELANE (elastase, neutrophil expressed)
- EWSR1 (EWS RNA binding protein 1)
- FLT3 (fms related receptor tyrosine kinase 3)
- FOXI1 (forkhead box I1)
- GABPA (GA binding protein transcription factor subunit alpha)
- GAR1 (GAR1 ribonucleoprotein)
- GLRA2 (glycine receptor alpha 2)
- GNL2 (G protein nucleolar 2)
- GTPBP4 (GTP binding protein 4)
- GUCY2D (guanylate cyclase 2D, retinal)
- H2AZ1 (H2A.Z variant histone 1)
- HDC (histidine decarboxylase)
- HMGB2 (high mobility group box 2)
- HNRNPA1 (heterogeneous nuclear ribonucleoprotein A1)
- HNRNPD (heterogeneous nuclear ribonucleoprotein D)
- HNRNPM (heterogeneous nuclear ribonucleoprotein M)
- HPGDS (hematopoietic prostaglandin D synthase)
- ITGA9 (integrin subunit alpha 9)
- KARS1 (lysyl-tRNA synthetase 1)
- KCNJ14 (potassium inwardly rectifying channel subfamily J member 14)
- KIF17 (kinesin family member 17)
- KPNA2 (karyopherin subunit alpha 2)
- LDHB (lactate dehydrogenase B)
- LPAR4 (lysophosphatidic acid receptor 4)
- LUC7L3 (LUC7 like 3 pre-mRNA splicing factor)
- MAP7D3 (MAP7 domain containing 3)
- MC4R (melanocortin 4 receptor)
- METAP1 (methionyl aminopeptidase 1)
- MPO (myeloperoxidase)
- MRPL20 (mitochondrial ribosomal protein L20)
- MRPL3 (mitochondrial ribosomal protein L3)
- MS4A3 (membrane spanning 4-domains A3)
- MTIF2 (mitochondrial translational initiation factor 2)
- NCOA4 (nuclear receptor coactivator 4)
- NDUFC2 (NADH:ubiquinone oxidoreductase subunit C2)
- NOL7 (nucleolar protein 7)
- NOP16 (NOP16 nucleolar protein)
- NPM1 (nucleophosmin 1)
- PARK7 (Parkinsonism associated deglycase)
- PNN (pinin, desmosome associated protein)
- PRG2 (proteoglycan 2, pro eosinophil major basic protein)
- PRKG2 (protein kinase cGMP-dependent 2)
- PSMA4 (proteasome 20S subunit alpha 4)
- RAG2 (recombination activating 2)
- RNASE2 (ribonuclease A family member 2)
- RNASE3 (ribonuclease A family member 3)
- RPL15 (ribosomal protein L15)
- RPL5 (ribosomal protein L5)
- RWDD1 (RWD domain containing 1)
- RYR3 (ryanodine receptor 3)
- SELP (selectin P)
- SERPINB10 (serpin family B member 10)
- SLN (sarcolipin)
- SMC5 (structural maintenance of chromosomes 5)
- SMNDC1 (survival motor neuron domain containing 1)
- SRP9 (signal recognition particle 9)
- SSB (small RNA binding exonuclease protection factor La)
- STIL (STIL centriolar assembly protein)
- STXBP3 (syntaxin binding protein 3)
- TAF15 (TATA-box binding protein associated factor 15)
- TASL (TLR adaptor interacting with endolysosomal SLC15A4)
- TEC (tec protein tyrosine kinase)
- TOP2B (DNA topoisomerase II beta)
- TRH (thyrotropin releasing hormone)
- TTC27 (tetratricopeptide repeat domain 27)
- TTF2 (transcription termination factor 2)
- UBA2 (ubiquitin like modifier activating enzyme 2)
- UBA3 (ubiquitin like modifier activating enzyme 3)
- UBB (ubiquitin B)
- UFC1 (ubiquitin-fold modifier conjugating enzyme 1)
- UMPS (uridine monophosphate synthetase)
- VPREB1 (V-set pre-B cell surrogate light chain 1)
- VPS54 (VPS54 subunit of GARP complex)
- WDR12 (WD repeat domain 12)
- XPO1 (exportin 1)

Signature 3 from BLUEPRINT (59):
ARPP21, ATP5PF, CBX3, CD5L, CDH9, CPA3, CRHBP, CRYGD, CTSG, DEK, DNTT, FLT3, FOXI1, GAR1, GNL2, GTPBP4, H2AZ1, HDC, HMGB2, HNRNPA1, HNRNPM, KIF17, LDHB, LPAR4, MPO,
MRPL20, MRPL3, MS4A3, MTIF2, NOL7, NPM1, PARK7, PNN, PRG2, PSMA4, RAG2, RNASE2, RNASE3, RPL15, RPL5, RYR3, SERPINB10, SMC5, SRP9, SSB, STIL, TEC, TOP2B, TRH, TTC27,
TTF2, UBA2, UBA3, UBB, UFC1, UMPS, VPREB1, VPS54, WDR12

Signature 1 from HPCA (72):
IQSEC3 B3GNT4 DNTT DNAJC7 ALOX12 LUZP1 ERCC3 SMG7 DDX27 CLP1 SERPINI2 OMD RPRD2 CHD9 RNF220 IFT56 GTPBP4 ZC3H15 DYNC2I1 LPO CNOT8 CEP63 INSL3 NCOR1 PUM1
LAMB4 GPR3 RBM25 NGLY1 NUCLEOLIN ARPP21 HNRNPA2B1 VPREB1 MYOZ3 ENOSF1 PRKN WDR43 CD33 PRPF40A ZNF207 POU2F1 SETD4 ZNF35 CFAP298 POLE3 MRPL9 H3-3B CTSG MPO MUL1
GSTM5 SLC5A5 KARS1 TRIP11 KCNJ14 SLC25A14 SUV39H1 TRH GPATCH8 GLMN KIF17 TCTN2 CEACAM4 IQCC PEX2 LAS1L PRTN3 SUPV3L1 BMS1 CDK5RAP1 RBM4B ZNF593

Signature 2 from HPCA (14):
- CEACAM8 (CEA cell adhesion molecule 8)
- CFP (complement factor properdin)
- CLC (Charcot-Leyden crystal galectin)
- CLEC1B (C-type lectin domain family 1 member B)
- CSF1R (colony stimulating factor 1 receptor)
- CXCL9 (C-X-C motif chemokine ligand 9)
- DEFA4 (defensin alpha 4)
- FEN1 (flap structure-specific endonuclease 1)
- LPAR4 (lysophosphatidic acid receptor 4)
- MEFV (MEFV innate immunity regulator, pyrin)
- MPO (myeloperoxidase)
- PRG2 (proteoglycan 2, pro eosinophil major basic protein)
- RNASE2 (ribonuclease A family member 2)
- ZNF710 (zinc finger protein 710)

Signature 3 from HPCA (110):
- SLC24A1 (solute carrier family 24 member 1)
- AP2M1 (adaptor related protein complex 2 subunit mu 1)
- NIT2 (nitrilase family member 2)
- ARID1A (AT-rich interaction domain 1A)
- ANAPC5 (anaphase promoting complex subunit 5)
- ZC3H15 (zinc finger CCCH-type containing 15)
- DNAJC7 (DnaJ heat shock protein family (Hsp40) member C7)
- HNRNPA1 (heterogeneous nuclear ribonucleoprotein A1)
- RBM19 (RNA binding motif protein 19)
- WDR43 (WD repeat domain 43)
- CCNT2 (cyclin T2)
- DHX9 (DExH-box helicase 9)
- IPO5 (importin 5)
- RBM39 (RNA binding motif protein 39)
- CLP1 (cleavage factor polyribonucleotide kinase subunit 1)
- RPRD2 (regulation of nuclear pre-mRNA domain containing 2)
- NCOR1 (nuclear receptor corepressor 1)
- COG4 (component of oligomeric golgi complex 4)
- APPL1 (adaptor protein, phosphotyrosine interacting with PH domain and leucine zipper 1)
- GOLGA7 (golgin A7)
- PPIP5K2 (diphosphoinositol pentakisphosphate kinase 2)
- LUZP1 (leucine zipper protein 1)
- HNRNPA2B1 (heterogeneous nuclear ribonucleoprotein A2/B1)
- IL3RA (interleukin 3 receptor subunit alpha)
- SUV39H1 (SUV39H1 histone lysine methyltransferase)
- ENOSF1 (enolase superfamily member 1)
- LPO (lactoperoxidase)
- USP36 (ubiquitin specific peptidase 36)
- H3-3B (H3.3 histone B)
- INSL3 (insulin like 3)
- BMS1 (BMS1 ribosome biogenesis factor)
- MPO (myeloperoxidase)
- POU2F1 (POU class 2 homeobox 1)
- KIF17 (kinesin family member 17)
- KCNJ14 (potassium inwardly rectifying channel subfamily J member 14)
- SUPV3L1 (Suv3 like RNA helicase)
- GPR3 (G protein-coupled receptor 3)
- G6PC3 (glucose-6-phosphatase catalytic subunit 3)
- HNRNPA3 (heterogeneous nuclear ribonucleoprotein A3)
- ERP29 (endoplasmic reticulum protein 29)
- RNF220 (ring finger protein 220)
- CD33 (CD33 molecule)
- TCP1 (t-complex 1)
- IQSEC3 (IQ motif and Sec7 domain ArfGEF 3)
- DRC4 (dynein regulatory complex subunit 4)
- MED9 (mediator complex subunit 9)
- ZNF207 (zinc finger protein 207)
- SF3B2 (splicing factor 3b subunit 2)
- IK (IK cytokine)
- NUCLEOLIN (nucleolin multifunctional protein)
- CNOT8 (CCR4-NOT transcription complex subunit 8)
- ERCC3 (ERCC excision repair 3, TFIIH core complex helicase subunit)
- OMD (osteomodulin)
- MAP7D3 (MAP7 domain containing 3)
- DNAJA2 (DnaJ heat shock protein family (Hsp40) member A2)
- GTPBP4 (GTP binding protein 4)
- DDX27 (DEAD-box helicase 27)
- MTIF2 (mitochondrial translational initiation factor 2)
- HPS4 (HPS4 biogenesis of lysosomal organelles complex 3 subunit 2)
- TCTN2 (tectonic family member 2)
- LAS1L (LAS1 like ribosome biogenesis factor)
- CSPP1 (centrosome and spindle pole associated protein 1)
- ATXN10 (ataxin 10)
- HNRNPH3 (heterogeneous nuclear ribonucleoprotein H3)
- HNRNPR (heterogeneous nuclear ribonucleoprotein R)
- SLC25A36 (solute carrier family 25 member 36)
- PRTN3 (proteinase 3)
- CALCOCO2 (calcium binding and coiled-coil domain 2)
- TRH (thyrotropin releasing hormone)
- LUC7L3 (LUC7 like 3 pre-mRNA splicing factor)
- SERPINI2 (serpin family I member 2)
- ARPP21 (cAMP regulated phosphoprotein 21)
- WDR41 (WD repeat domain 41)
- HMGXB4 (HMG-box containing 4)
- DNAJC2 (DnaJ heat shock protein family (Hsp40) member C2)
- CHD4 (chromodomain helicase DNA binding protein 4)
- NR2C1 (nuclear receptor subfamily 2 group C member 1)
- LAMB4 (laminin subunit beta 4)
- HDAC3 (histone deacetylase 3)
- RBM25 (RNA binding motif protein 25)
- B3GNT4 (UDP-GlcNAc:betaGal beta-1,3-N-acetylglucosaminyltransferase 4)
- PRRC1 (proline rich coiled-coil 1)
- HEATR1 (HEAT repeat containing 1)
- EIF3A (eukaryotic translation initiation factor 3 subunit A)
- GNL2 (G protein nucleolar 2)
- DNMT1 (DNA methyltransferase 1)
- TXNL4B (thioredoxin like 4B)
- GGCX (gamma-glutamyl carboxylase)
- GPN1 (GPN-loop GTPase 1)
- IMPDH2 (inosine monophosphate dehydrogenase 2)
- RFC1 (replication factor C subunit 1)
- ENO1 (enolase 1)
- UBE2G2 (ubiquitin conjugating enzyme E2 G2)
- MRPL9 (mitochondrial ribosomal protein L9)
- FLT3 (fms related receptor tyrosine kinase 3)
- NGLY1 (N-glycanase 1)
- DYNC2I1 (dynein 2 intermediate chain 1)
- ZBTB39 (zinc finger and BTB domain containing 39)
- CPSF7 (cleavage and polyadenylation specific factor 7)
- MUL1 (mitochondrial E3 ubiquitin protein ligase 1)
- SMG7 (SMG7 nonsense mediated mRNA decay factor)
- PAFAH1B2 (platelet activating factor acetylhydrolase 1b catalytic subunit 2)
- THRAP3 (thyroid hormone receptor associated protein 3)
- DDOST (dolichyl-diphosphooligosaccharide--protein glycosyltransferase non-catalytic subunit)
- ZNF35 (zinc finger protein 35)
- DUSP12 (dual specificity phosphatase 12)
- IRGQ (immunity related GTPase Q)
- KARS1 (lysyl-tRNA synthetase 1)
- SLC5A5 (solute carrier family 5 member 5)
- TTF2 (transcription termination factor 2)

Signature 1 from NOVERSHTERN (8):
DNTT, PRG2, MPO, CRHBP, CLC, RNASE2, CPA3, FLT3

Signature 2 from NOVERSHTERN (8):
CLC CPA3 CRHBP DNTT FLT3 MPO PRG2 RNASE2

Signature 3 from NOVERSHTERN (8):
FLT3 RNASE2 DNTT CPA3 CLC MPO CRHBP PRG2
